HumanCyc Pathways
Organism: Homo sapiens
Source: Harmonizome
Sets of proteins participating in pathways from HumanCyc

MPI (D-mannose degradation)
ACSS1, ACSS2, ACSS3 (acetate conversion to acetyl-CoA)
NADK, NNT (NAD phosphorylation and dephosphorylation)
COASY, PANK1, PANK2, PANK3, PPCDC, PPCS (coenzyme A biosynthesis; The chemical reactions and pathways resulting in the formation of coenzyme A, 3'-phosphoadenosine-(5')diphospho(4')pantatheine, an acyl carrier in many acylation and acyl-transfer reactions in which the intermediate is a thiol ester. (Gene Ontology, GO_0015937))
ADSL, ATIC, PAICS (inosine-5'-phosphate biosynthesis)
GALE (UDP-N-acetyl-D-galactosamine biosynthesis I)
IMPDH1, IMPDH2, NT5C2, NT5E, PNP, XDH (urate biosynthesis/inosine 5'-phosphate degradation)
GMDS, GFUS (GDP-L-fucose biosynthesis I (from GDP-D-mannose))
TYW1, TYW3 (7-(3-amino-3-carboxypropyl)-wyosine biosynthesis)
CDA, TYMP, UPP1, UPP2 (pyrimidine deoxyribonucleosides degradation)
RPE, RPIA, TALDO1, TKT (pentose phosphate pathway (non-oxidative branch); The branch of the pentose-phosphate shunt which does not involve oxidation reactions. It comprises a series of sugar phosphate interconversions, starting with ribulose 5-P and producing fructose 6-P and glyceraldehyde 3-P. (Gene Ontology, GO_0009052))
CDA, DCK, TK1, TK2, TYMS (pyrimidine deoxyribonucleosides salvage)
GOT1, GOT1L1 (aspartate biosynthesis; The chemical reactions and pathways resulting in the formation of aspartate, the anion derived from aspartic acid, 2-aminobutanedioic acid. (Gene Ontology, GO_0006532))
ADI1, APIP, ENOPH1, MRI1 (S-methyl-5-thio-α-D-ribose 1-phosphate degradation)
GGH (glutamate removal from folates)
CTH (cysteine biosynthesis/homocysteine degradation (trans-sulfuration))
ACMSD, DHTKD1 (2-amino-3-carboxymuconate semialdehyde degradation to glutaryl-CoA)
GPX1, GPX2, GPX3, GPX4, GPX7, GSR (glutathione redox reactions I)
ACOT7, ACOT8, ACOT9 (acyl-CoA hydrolysis)
AKR1B1, AKR1B10, CYP2E1 (methylglyoxal degradation III)
G6PD, PGD, PGLS (pentose phosphate pathway (oxidative branch); The branch of the pentose-phosphate shunt which involves the oxidation of glucose 6-P and produces ribulose 5-P, reduced NADP+ and carbon dioxide (CO2). (Gene Ontology, GO_0009051))
SHMT1, SHMT2 (glycine/serine biosynthesis)
TRPT1, TSEN15, TSEN2, TSEN34, TSEN54 (tRNA splicing)
DIO1, DIO2, DIO3 (thyronamine and iodothyronamine metabolism)
ACACA, ACACB, FASN, MCAT (fatty acid biosynthesis initiation)
GFPT1, GFPT2, GNPNAT1, PGM3, UAP1 (UDP-N-acetyl-D-glucosamine biosynthesis II)
ALPI, PDXK, PDXP, PHOSPHO2, PNPO (pyridoxal 5'-phosphate salvage; Any process that generates pyridoxal 5'-phosphate, the active form of vitamin B6, from derivatives of it without de novo synthesis. (Gene Ontology, GO_0009443))
PHGDH, PSAT1, PSPH, VPS29 (serine biosynthesis (phosphorylated route))
ALDH1B1, ALDH3A1, ALDH3B1, ALDH3B2, DERA, PGM2 (2'-deoxy-α-D-ribose 1-phosphate degradation)
TPK1 (thiamin salvage III)
